Organism: Drosophila melanogaster
Source: FlyEnrichr library GO Biological Process 2018
Set type: genes annotated to a Gene Ontology biological process

Genes (40):
AP-2alpha, Arf1, Arf4, Arf6, Arl1, Arl2, BicD, Blos1, CASK, Dab, Dap160, Dysb, EndoA, Eps-15, fwe, Git, lap, lqf, lqfR, Lrrk, Nlg3, Nrx-1, Pldn, Rab11, Rab5,
sfl, shi, spin, Stam, stj, stmA, stnA, stnB, Synd, Synj, Syt1, ttv, tweek, twf, Vps35

Gene set: synaptic vesicle recycling (GO:0036465)
